Set: mammary-digital-nail syndrome
Species: Homo sapiens
Database: Harmonizome dataset OMIM Gene-Disease Associations
Description: Mammary-digital-nail syndrome is a syndromic limb malformation characterized by congenital onychodystrophy/anonychia, brachydactyly of the fifth finger, digitalization of the thumbs, with absence or hypoplasia of the distal phalanges of the hands and feet in association with juvenile hypertrophy of the breast with gigantomastia in peripubertal females. (Orphanet Rare Disease Ontology, Orphanet_238744)
Link: http://www.omim.org/entry/613689
Set type: phenotype
Association: gene-phenotype associations by literature evidence for phenotype-causing gene mutations
Measurement: association by literature curation

Genes (1):
MDNS
